# ZCCHC9

Organism: Homo sapiens
Source: miEAA, miRTarBase mature

microRNAs (24):
hsa-miR-5692b, hsa-let-7a-5p, hsa-miR-548t-3p, hsa-let-7b-5p, hsa-miR-548ac, hsa-miR-605-5p, hsa-miR-8055, hsa-miR-374a-5p, hsa-miR-548aa, hsa-miR-548ap-3p, hsa-miR-548d-3p, hsa-miR-339-5p, hsa-miR-548bb-3p, hsa-miR-513a-3p, hsa-miR-7159-3p, hsa-miR-548z, hsa-miR-6807-5p, hsa-miR-3606-3p, hsa-miR-374b-5p, hsa-miR-5692c, hsa-miR-369-3p, hsa-miR-513c-3p, hsa-miR-548h-3p, hsa-miR-4482-3p
